tolerance induction to self antigen
Rattus norvegicus, Gene Ontology annotations

Tolerance induction directed at self antigens.

Identifier: GO:0002513
Parent terms: is a tolerance induction
Child terms with annotated genes: central tolerance induction to self antigen (1)
Aspect: biological process
Evidence codes: IBA biological aspect of ancestor; ISO sequence orthology; ISS sequence or structural similarity

Genes annotated directly (4):
- Tgfb1 (transforming growth factor, beta 1): acts upstream of or within, ISO
- Xkr8 (XK related 8): acts upstream of or within, ISO
- Foxp3 (forkhead box P3): acts upstream of or within, ISO
- Lyn (LYN proto-oncogene, Src family tyrosine kinase): involved in, ISS; IBA; ISO

Further genes annotated to more specific terms (1):
Aire
